Organism: Homo sapiens
Source: Enrichr library Transcription Factor PPIs
Set type: proteins that physically interact with the named protein or belong to its complex

Genes (13):
ABL1, CRK, FYN, GRB2, LSM3, MAGED1, PIK3R1, PLCG1, SMAD2, SMAD4, SP1, SP7, SRC

Set: DLX4
